clathrin vesicle coat
Candida albicans SC5314, Gene Ontology annotations

A clathrin coat found on a vesicle.

Identifier: GO:0030125
Parent terms: is a clathrin coat; is a vesicle coat; part of clathrin-coated vesicle membrane
Child terms with annotated genes: clathrin coat of endocytic vesicle (2); clathrin coat of trans-Golgi network vesicle (7)
Aspect: cellular component
Evidence codes: IBA biological aspect of ancestor

Genes annotated directly: part of, IBA (4):
- CAALFM_C307280CA (uncharacterized protein)
- CLC1 (Clc1p)
- ENT2
- ENT3 (Ent3p)

Further genes annotated to more specific terms (8):
APL1, APL2, APL4, APM1, APM4, CAALFM_C107590CA, CAALFM_C200490WA, CHC1
